RecQ family helicase-topoisomerase III complex
Drosophila melanogaster, Gene Ontology annotations

A complex containing a RecQ family helicase and a topoisomerase III homologue (a member of the topoisomerase type IA subfamily); may also include one or more additional proteins; conserved from E. coli to human.

Identifier: GO:0031422
Synonyms: RecQ helicase-Topo III complex
Parent terms: is a DNA helicase complex; part of chromosome
Aspect: cellular component
Evidence codes: IBA biological aspect of ancestor; ISS sequence or structural similarity

Genes annotated directly (2):
- Blm (Bloom syndrome helicase): part of, ISS
- Top3alpha (Topoisomerase 3alpha): part of, IBA
